Organism: Macaca mulatta
Source: Gene Ontology annotations
Aspect: biological process
Evidence codes: IEA electronic annotation

Genes annotated directly (1):
- PUS7 (pseudouridine synthase 7): involved in, IEA

Further genes annotated to more specific terms (1):
CER1

GO term: regulation of mesoderm development
Any process that modulates the frequency, rate or extent of mesoderm development.
Identifier: GO:2000380
Parent terms: is a regulation of developmental process
Regulates: regulates mesoderm development
Child terms with annotated genes: negative regulation of mesoderm development (1)
